Organism: Mus musculus
Source: miEAA, GO Annotations indirect mature

microRNAs (2):
mmu-miR-335-5p, mmu-miR-129-5p

microRNA set: negative regulation of complement activation, classical pathway (GO:0045959)
